Organism: Canis lupus familiaris
Source: Gene Ontology annotations
Aspect: biological process
Evidence codes: IEA electronic annotation

Genes annotated directly (2):
- BNIP3 (BCL2 interacting protein 3): involved in, IEA
- TNF (tumor necrosis factor): involved in, IEA

Further genes annotated to more specific terms (26):
- A0A8I3MLK6
- A0A8I3QRP8
- ACTN2 (actinin alpha 2)
- ADRB2 (adrenoceptor beta 2)
- CALCOCO2 (calcium binding and coiled-coil domain 2)
- CARMIL1 (capping protein regulator and myosin 1 linker 1)
- CFL2 (cofilin 2)
- CRACD (capping protein inhibiting regulator of actin dynamics)
- EIF5A (eukaryotic translation initiation factor 5A)
- EIF5A2 (eukaryotic translation initiation factor 5A2)
- F2RL1 (F2R like trypsin receptor 1)
- FYCO1 (FYVE and coiled-coil domain autophagy adaptor 1)
- JMJD4 (jumonji domain containing 4)
- KATNB1 (katanin regulatory subunit B1)
- LOC100684762 (proline-rich protein 3-like)
- LOC488909 (proline-rich protein 3-like)
- NES (nestin)
- PDXP (pyridoxal phosphatase)
- PLEK (pleckstrin)
- PPP1R10 (protein phosphatase 1 regulatory subunit 10)
- SETX (senataxin)
- SMCR8 (SMCR8-C9orf72 complex subunit)
- SPAST (spastin)
- STMN2 (stathmin 2)
- VIL1 (villin 1)
- WNK1 (WNK lysine deficient protein kinase 1)

GO term: positive regulation of protein-containing complex disassembly
Any process that activates or increases the frequency, rate or extent of protein complex disassembly, the disaggregation of a protein complex into its constituent components.
Identifier: GO:0043243
Synonyms: up regulation of protein complex disassembly; up-regulation of protein complex disassembly; upregulation of protein complex disassembly
Parent terms: is a regulation of protein-containing complex disassembly; is a positive regulation of cellular component organization
Regulates: positively regulates protein-containing complex disassembly
Child terms with annotated genes: positive regulation of translational termination (3); positive regulation of termination of DNA-templated transcription (7); positive regulation of autophagosome maturation (4); positive regulation of protein depolymerization (12)
